Disease: HELLP syndrome
Species: Homo sapiens
Database: Orphanet rare diseases and associated genes
Description: A rare hemorrhagic disorder due to an acquired platelet anomaly characterized by hemolysis, elevated liver enzymes and thrombocytopenia that affects pregnant or post-partum women, and is frequently associated with severe preeclampsia. Symptoms are variable, typically including right upper quadrant or epigastric abdominal pain, nausea, vomiting, excessive weight gain, generalized edema, hypertension, general malaise, right shoulder pain, backache, and/or headache. Hepatic hemorrhage and rupture, renal failure, and pulmonary edema can result in maternal and/or fetal death.
Identifier: ORPHA:244242
Parent terms: is a Rare hemorrhagic disorder due to an acquired platelet anomaly; is a Rare disorder related with pregnancy, childbirth and puerperium

Associated genes (4):
- CD46 (CD46 molecule): candidate gene tested, (not yet assessed) PMID:17914026
- CFH (complement factor H): candidate gene tested, (not yet assessed) PMID:18658028 PMID:22594569
- HELLPAR (HELLP associated long non-coding RNA): major susceptibility factor, PMID:23093777
- CFI (complement factor I): candidate gene tested, (not yet assessed) PMID:18658028 PMID:22594569
